Organism: Homo sapiens
Source: Probes & Drugs

Targets (7):
- HTR2C (5-hydroxytryptamine receptor 2C): biochemical pActivity 4.1
- NOS1 (nitric oxide synthase 1): biochemical pActivity 4.38
- HTR3A (5-hydroxytryptamine receptor 3A): biochemical pActivity 6.0
- HTR2A (5-hydroxytryptamine receptor 2A): biochemical pActivity 4.1
- NOS2 (nitric oxide synthase 2): biochemical pActivity 5.77
- HTR2B (5-hydroxytryptamine receptor 2B): biochemical pActivity 4.1
- NCF1 (neutrophil cytosolic factor 1): cellular pActivity 3.34

Compound: PD093540
